succinyl-CoA metabolic process
Danio rerio, Gene Ontology annotations

The chemical reactions and pathways involving succinyl-CoA, a compound composed of the monovalent acyl group 3-carboxypropanoyl, derived from succinic acid by loss of one OH group, linked to coenzyme A.

Identifier: GO:0006104
Synonyms: succinyl-CoA metabolism
Parent terms: is a acyl-CoA metabolic process
Aspect: biological process
Evidence codes: IEA electronic annotation

Genes annotated directly (1):
- suclg2 (succinate-CoA ligase GDP-forming subunit beta): involved in, IEA
